ZNF117 (zinc finger protein 117)
Homo sapiens, ChEA3 tissue library, lymphatic

Content: genes co-expressed with the factor in samples of this tissue

Co-expressed genes (300):
FCRL5 ZNF107 RUFY3 GPCPD1 PLEKHG1 CNR1 RALGPS2 FCRL3 FCRL2 BNIP3P11 RBBP6 FADS3 ZNF603P ZNF860 GSAP SEL1L3 QSOX2 USP6NL CD79A ZNF532 TRAK1 BNIP3P4 AK4P3 KLHL14 ZNF595
HLA-DMB BTK BNIP3P2 TLR10 DHTKD1 ICOSLG RPL34P17 RP11-368J21.4 PRKCE BLNK SLC15A4 GM2A RUBCNL PARP15 MS4A1 MS4A14 ZNF418 SFPQ STRBP FCRLA SUMO2P19 RP11-488L18.4 TTC24 DENND5B CTD-2547E10.5
LOC100421166 MARK3 ATP2A3 ARHGAP24 SNX29P1 STX7 FCHSD2 LRRK2 HLA-DOB CEPT1 DNAJC10 SYK ASH2LP1 FCRL1 PRAMENP FBXW7 ZMAT1 ZSCAN30 MTSS1 ALOX5 ZDHHC21 ZNF37BP CDK13 ZNF251 MARCHF1
ST6GAL1 PLEKHA2 TBC1D9 GRK3 RP11-972P1.8 COL19A1 PRKD3 BANK1 HLA-DQA1 ZNF789 HLA-DRB9 AK4P4 IGLV2-23 ESR2 ZC3H11A FCGR2B KDM2B TBC1D1 ZNF827 TCF3 SMC6 IGLV3-19 CNR2 ZNF138 CCNT2
CCDC14 KLF8 LYN RP11-379K17.5 TEX35 MCOLN2 HORMAD1 AHSA2P PPM1K HLA-DOA FBXO11 IGHV4-34 RP11-876N24.1 TLR7 LINC03043 PDE7A YES1P1 RP13-685P2.7 CARMIL2 CHL1 OSBPL10 TMEM268 CLEC17A CYB561A3 BTBD6P1
C19orf18 RP11-585F1.8 PDCL3P5 CBLN3 BNIP3P6 CHML EML6 AJ239321.3 FAM81A VOPP1 KNTC1 RP11-345J4.6 CYBB MFN1 LRRIQ4 TTC41P BTN2A2 SCAF8 TLR6 HNRNPH1 RP11-57G22.1 PCF11 SLC12A3 RP11-421K23.1 ZMIZ2
RP11-1134I14.6 BNIP3P18 NPM1P25 OR13A1 MEF2A DASS-397D15.4 LA16C-13E4.3 SENP6 GRAPL SUMO1P1 GGA2 ORAI2 C2CD5 IFT80 HNRNPD RERE IGHM CD19 CD22 JADE3 ABCA6 H2BW2 ZNF736 SYCP2L IGLVI-56
EHMT1 CLECL1 BTNL9 SIPA1L3 KCNG2 TNRC6A RP11-561C5.7 CNTRL MBTD1 ADNP RAB30 TFEB WNT3 PWWP2A AC010086.1 SLC7A7 FBXO10 RESF1 RP11-168A11.4 BICD1 AC114776.1 PABPC1P7 LLNLF-191C12.1 CCDC50 TTC21A
BEND4 PMS2P3 DUSP22 PRP4K OR1H1P POU2AF1 SNX29P2 RP11-119H12.4 KDM4B IFNLR1 MZB1 PPP1CC NCF1B PSD2 TMEM131 TRAF4 PSME4 GEN1 CTA-150C2.20 E2F5 RBPMS2P1 IFNGR2 RP11-927P21.8 SMIM14 BLK
OR52N3P ZNF594 HPS4 NSD2 SLC25A36 AC125634.1 STIM2 AC024937.6 TNFRSF13C YBX2 GTSF1L IQSEC1 BTNL2 BOD1L1 ZNF84 EFHC1 CD79B RBM26 KLC1 DPY19L3 HLA-DMA SETBP1 RP11-367J7.4 INTS6L CTD-3018O17.5
RP11-15H7.2 FAM76B OGT GLYATL1B ACTG1P17 CDK14 CTD-3093B17.2 FNTA PAN2 AC087350.1 RHBDD1 FCGR2C OR7E22P OSBPL11 ZNF37A RBM6 WARS1P1 MSANTD2 ACIN1 ZBTB18 CH17-232I21.1 ZBED5 HLA-DRA CYCSP10 RP11-404F10.5
ZNF12 ZNF577 BNIP3P3 GPHA2 GPC2 CAPN14 OR52N4 BCL2 IFT57 MTMR4 HOMER2P1 RPL39P36 SRSF6 EDDM3A POU2F2 ARHGAP17 SNX29 OPRL1 RP11-281P11.1 RP11-1212A22.7 FBXO41 ARID1B MYBL2 NPIPB4 RP1-151B14.9
